# Single cell expression cluster 105: Non-specific - Mixed function

Organism: Homo sapiens
Source: Human Protein Atlas

Genes (131):
- AC007325.1
- ADAMTSL2 (ADAMTS like 2)
- ADRB3 (adrenoceptor beta 3)
- AGAP4 (ArfGAP with GTPase domain, ankyrin repeat and PH domain 4)
- AGAP6 (ArfGAP with GTPase domain, ankyrin repeat and PH domain 6)
- AGAP9 (ArfGAP with GTPase domain, ankyrin repeat and PH domain 9)
- ANAPC10 (anaphase promoting complex subunit 10)
- ANXA2R (annexin A2 receptor)
- ARHGAP11B (Rho GTPase activating protein 11B)
- ARMCX5 (armadillo repeat containing X-linked 5)
- BORCS8-MEF2B (BORCS8-MEF2B readthrough)
- C11orf96 (chromosome 11 open reading frame 96)
- C1RL (complement C1r subcomponent like)
- CACNA1C (calcium voltage-gated channel subunit alpha1 C)
- CATSPERB (catsper channel auxiliary subunit beta)
- CCDC180 (coiled-coil domain containing 180)
- CCDC71L (coiled-coil domain containing 71 like)
- CCN4 (cellular communication network factor 4)
- CDC42EP5 (CDC42 effector protein 5)
- CDKL3 (cyclin dependent kinase like 3)
- CHRFAM7A (CHRNA7 (exons 5-10) and FAM7A (exons A-E) fusion)
- CNPY1 (canopy FGF signaling regulator 1)
- CNTNAP4 (contactin associated protein family member 4)
- COX15 (cytochrome c oxidase assembly factor COX15)
- DET1 (DET1 partner of COP1 E3 ubiquitin ligase)
- DTX2 (deltex E3 ubiquitin ligase 2)
- EIF4E3 (eukaryotic translation initiation factor 4E family member 3)
- ENSG00000248993
- ENSG00000250264
- ENSG00000254692
- ENSG00000259371
- ENSG00000281039
- ENSG00000283782
- ENSG00000283809
- ENSG00000285253
- FKBP1C (FKBP prolyl isomerase family member 1C)
- GLUD2 (glutamate dehydrogenase 2)
- GOLGA6L9 (golgin A6 family like 9)
- GOLGA8M (golgin A8 family member M)
- GPRASP1 (G protein-coupled receptor associated sorting protein 1)
- GRAPL (GRB2 related adaptor protein like)
- GSTT2B (glutathione S-transferase theta 2B)
- GTF2H2 (general transcription factor IIH subunit 2)
- GTF2I (general transcription factor IIi)
- GTF2IRD2 (GTF2I repeat domain containing 2)
- HNRNPA1L2 (heterogeneous nuclear ribonucleoprotein A1 like 2)
- HOXD10 (homeobox D10)
- KCNAB1 (potassium voltage-gated channel subfamily A regulatory beta subunit 1)
- KLHL27 (kelch like family member 27)
- KRIT1 (KRIT1 ankyrin repeat containing)
- LINC02210-CRHR1 (LINC02210-CRHR1 readthrough)
- LOC112267897 (keratin-associated protein 21-1-like)
- LONRF1 (LON peptidase N-terminal domain and ring finger 1)
- LRRC37A3 (leucine rich repeat containing 37 member A3)
- LRRC57 (leucine rich repeat containing 57)
- LRRD1 (leucine rich repeats and death domain containing 1)
- MAN2C1 (mannosidase alpha class 2C member 1)
- MAZ (MYC associated zinc finger protein)
- MICA (MHC class I polypeptide-related sequence A)
- MLXIP (MLX interacting protein)
- MMP11 (matrix metallopeptidase 11)
- MTARC1 (mitochondrial amidoxime reducing component 1)
- MYMK (myomaker, myoblast fusion factor)
- NAA60 (N-alpha-acetyltransferase 60, NatF catalytic subunit)
- NAIP (NLR family apoptosis inhibitory protein)
- NBPF19 (NBPF member 19)
- NBPF9 (NBPF member 9)
- NECAP1 (NECAP endocytosis associated 1)
- NPIPA3 (nuclear pore complex interacting protein family member A3)
- NPIPA5 (nuclear pore complex interacting protein family member A5)
- NPIPA8 (nuclear pore complex interacting protein family member A8)
- NPIPB12 (nuclear pore complex interacting protein family member B12)
- NPIPB13 (nuclear pore complex interacting protein family, member B13)
- NPIPB5 (nuclear pore complex interacting protein family member B5)
- PABPC4L (poly(A) binding protein cytoplasmic 4 like)
- PAOX (polyamine oxidase)
- PBX1 (PBX homeobox 1)
- PCDHB16 (protocadherin beta 16)
- PCDHB8 (protocadherin beta 8)
- PDPK1 (3-phosphoinositide dependent protein kinase 1)
- PET117 (PET117 cytochrome c oxidase chaperone)
- PLGLB1 (plasminogen like B1)
- PLGLB2 (plasminogen like B2)
- POLN (DNA polymerase nu)
- PPIAL4G (peptidylprolyl isomerase A like 4G)
- PPP2R3B (protein phosphatase 2 regulatory subunit B''beta)
- PTPN9 (protein tyrosine phosphatase non-receptor type 9)
- RAB9B (RAB9B, member RAS oncogene family)
- RANBP3L (RAN binding protein 3 like)
- RARB (retinoic acid receptor beta)
- RBAK-RBAKDN (RBAK-RBAKDN readthrough)
- RNASEH1 (ribonuclease H1)
- RPH3AL (rabphilin 3A like (without C2 domains))
- RPP14 (ribonuclease P/MRP subunit p14)
- SERF1B (small EDRK-rich factor 1B)
- SMARCC2 (SWI/SNF related BAF chromatin remodeling complex subunit C2)
- SMIM17 (small integral membrane protein 17)
- SOCS5 (suppressor of cytokine signaling 5)
- SOX13 (SRY-box transcription factor 13)
- SPACA5 (sperm acrosome associated 5)
- SPIN4 (spindlin family member 4)
- SRSF1 (serine and arginine rich splicing factor 1)
- SSTR2 (somatostatin receptor 2)
- SYNJ2BP-COX16 (SYNJ2BP-COX16 readthrough)
- SYT15B (synaptotagmin 15B)
- TBC1D3L (TBC1 domain family member 3L)
- TCAF2 (TRPM8 channel associated factor 2)
- TCF19 (transcription factor 19)
- TESK2 (testis associated actin remodelling kinase 2)
- THOC3 (THO complex subunit 3)
- TIGAR (TP53 induced glycolysis regulatory phosphatase)
- TIMM23B (translocase of inner mitochondrial membrane 23 homolog B)
- TLCD2 (TLC domain containing 2)
- TNXB (tenascin XB)
- TRIM73 (tripartite motif containing 73)
- TWIST2 (twist family bHLH transcription factor 2)
- UMAD1 (UBAP1-MVB12-associated (UMA) domain containing 1)
- UTP14C (UTP14C small subunit processome component)
- WDR27 (WD repeat domain 27)
- WHR1 (winged helix repair factor 1)
- ZBTB16 (zinc finger and BTB domain containing 16)
- ZC3H11B (zinc finger CCCH-type containing 11B)
- ZNF432 (zinc finger protein 432)
- ZNF500 (zinc finger protein 500)
- ZNF512 (zinc finger protein 512)
- ZNF619 (zinc finger protein 619)
- ZNF71 (zinc finger protein 71)
- ZNF721 (zinc finger protein 721)
- ZNF727 (zinc finger protein 727)
- ZNF836 (zinc finger protein 836)
- ZSWIM4 (zinc finger SWIM-type containing 4)
